Organism: Homo sapiens
Source: Harmonizome dataset NURSA Protein Complexes
Set type: protein complex
Association: protein-protein complex associations by identification of protein in complex recovered using IP-MS
Measurement: protein complex by immuno-precipitation followed by mass spectrometry

Genes (243):
AARD, ACTB, ACTG1, ACTG2, ACTL6A, ANLN, ANP32E, ARF4, ARF5, ARFGAP2, ARL1, BACC1, C4B, CALD1, CALU, CAPRIN1, CBX8, CCDC6, CCT2, CCT4, CCT5, CCT8, CDC5L, CEP170, CKAP5,
CLASP1, CLTC, CNOT1, CNOT11, COP1, COPZ1, CPAP, CSE1L, CUL4A, CUL4B, CUX1, CYP2E1, DCD, DCP1A, DCP2, DDB1, DDX17, DDX39A, DDX3X, DDX3Y, DDX47, DDX5, DIAPH1, DNM2, DSP,
DYNC1H1, EDC3, EDC4, EEF1A1, EEF1D, EEF1G, EIF4A2, EIF4A3, EIF4G1, ELOC, EP400, FAM13A, FASN, FEN1, FHL3, FLNA, FOXK1, FRMPD3, FUBP1, GATAD2B, GCN1, GEN1, GRXCR2, GTF2I, GTF2IRD1,
GTF2IRD2, GTF2IRD2B, GTF3C5, HCFC1, HDAC1, HELLS, HNRNPK, HNRNPM, HNRNPU, HOOK2, HRNR, HSP90AA1, HSP90AB1, HSP90B1, HSPA1A, HSPA1B, HSPA1L, HSPA2, HSPA5, HSPA6, HSPA8, HSPB1, IARS1, IGFBP3, IPO5,
IPO7, IQGAP1, KDM1A, KHDRBS1, KHSRP, KIF22, KIF23, KIFC1, KPNB1, LARS1, LMNA, LMNB2, LMO7, MAD1L1, MAP7, MATR3, MBD3, MCF2, MDM4, MED17, MED26, MEF2D, MLH1, MSH2, MSH6,
MTA2, MYO1B, NAALADL1, NACA, NAP1L4, NCAPH, NDRG1, NELFB, NELFCD, NOLC1, NPM1, NR3C1, NRBP1, NTPCR, NUCLEOLIN, NUMA1, NUP107, NUP153, ORC3, P2RX2, PAPSS2, PARP1, PATL1, PBRM1, PCBP1,
PCBP2, PCBP3, PDS5A, PFKP, PNCK, PNO1, POLD1, POLR2H, POLR3C, PRDX1, PRPF19, PRPF6, PRPF8, PSME3, PTBP1, PTH2R, PTMA, PUF60, PUM1, RAB1A, RAB33B, RACGAP1, RAD50, RANGAP1, RAVER1,
RBBP7, RBM25, RCN1, RFC2, RFC3, RFC4, RIF1, RPL10A, RPL11, RPL7, RPRD2, RPS16, RPS18, RPS25, RPS3A, RPS4Y1, RUVBL1, RUVBL2, S100A8, SACK1H, SAR1A, SCAF8, SEPTIN2, SEPTIN7, SEPTIN9,
SF3A1, SF3B1, SF3B3, SF3B4, SFPQ, SHROOM3, SIN3A, SMARCB1, SMARCC2, SMARCE1, SMC4, SNRPA1, SNRPD3, SPATA7, SRRM2, SRSF4, TARDBP, TCOF1, TGIF2, THSD1, TNRC6B, TOP2A, TOPBP1, TPR, TPX2,
TRA2A, TRIM16, TRIP13, TSC22D4, TUBA1C, TUBA3E, TUBB, TUBB2A, TUBB3, TUBB4B, TUBB6, U2AF1, UBAP2L, UBE2K, WRNIP1, YWHAE, ZC3H11A, ZZZ3

Gene list: BL2296 (EDC4)
